# Mature B Cell Differentiation Involved in Immune Response (GO:0002313)

Organism: Homo sapiens
Source: Enrichr library GO Biological Process 2026
Set type: genes annotated to a Gene Ontology biological process
Resource: http://www.geneontology.org/

Genes (15):
DLL1, IL40, IL6, JMJD1C, LFNG, PHF14, FCGR2B, DOCK10, POU2AF1, IL21, MFNG, GPR183, NOTCH2, PTK2B, DOCK11
